ATP6V0A1 (Homo sapiens): relations recorded in curated interaction databases

ATP6V0A1 interacts with ABLIM2 (BioGRID) [PMID 32296183]; ADGRG5 (IntAct/BioGRID) [PMID 28514442]; AGPAT2 (BioGRID) [PMID 33961781]; AHCY (IntAct) [PMID 28877994]; ANLN (BioGRID) [PMID 33961781]; APEX1 (BioGRID) [PMID 28986522]; AQP5 (BioGRID) [PMID 33961781]; ARHGEF1 (BioGRID) [PMID 33961781]; ARL8B (BioGRID) [PMID 35271311]; ATG2A (IntAct) [PMID 31412244]; ATP5PO (BioGRID) [PMID 26344197]; ATP6AP1 (BioGRID) [PMID 33961781, 35271311]; ATP6AP2 (IntAct/BioGRID) [PMID 26186194, 26496610, 28514442, 33961781, 35271311]; ATP6V0A2 (IntAct/BioGRID) [PMID 28514442, 33961781]; ATP6V0C (BioGRID) [PMID 33961781, 35271311]; ATP6V0D1 (IntAct/BioGRID) [PMID 26344197, 28514442, 33961781, 35271311]; ATP6V0D2 (IntAct/BioGRID) [PMID 28514442, 33961781]; ATP6V0E1 (IntAct/BioGRID) [PMID 28514442, 33961781]; ATP6V1A (IntAct/BioGRID) [PMID 21674799, 35271311]; ATP6V1B1 (IntAct/BioGRID) [PMID 20541250, 21674799, 22939629, 26186194, 28514442, 33961781]; ATP6V1B2 (BioGRID) [PMID 33961781, 35271311]; ATP6V1C1 (BioGRID) [PMID 33961781, 35271311]; ATP6V1D (BioGRID) [PMID 22939629, 33961781, 35271311]; ATP6V1E1 (BioGRID) [PMID 22939629, 35271311]; ATP6V1F (BioGRID) [PMID 33961781, 35271311].
ATP6V0A1 interacts with ATP6V1G1 (BioGRID) [PMID 35271311]; ATP6V1G2 (BioGRID) [PMID 33961781]; ATP6V1H (BioGRID) [PMID 35271311]; BCAM (IntAct/BioGRID) [PMID 28514442, 33961781]; BORCS6 (BioGRID) [PMID 26186194]; BTF3L4 (BioGRID) [PMID 33961781]; CCDC115 (BioGRID) [PMID 33961781]; CD4 (IntAct/BioGRID) [PMID 28514442, 33961781]; CDC42 (BioGRID) [PMID 31871319]; CEACAM21 (BioGRID) [PMID 26186194]; CFTR (IntAct) [PMID 36012204]; CHMP4B (IntAct/BioGRID) [PMID 26496610]; CLIC1 (IntAct/BioGRID) [PMID 21988832]; CLTC (IntAct/BioGRID) [PMID 26496610]; CSNK1G3 (BioGRID) [PMID 33961781]; CTNNA2 (BioGRID) [PMID 33961781]; CTSD (IntAct) [PMID 20541250]; CTTN (IntAct) [PMID 28877994]; CUEDC1 (BioGRID) [PMID 33961781]; CYTH2 (BioGRID) [PMID 21307348]; DNAJC25 (BioGRID) [PMID 33957083]; DNAJC5 (BioGRID) [PMID 33957083]; DNAJC5B (BioGRID) [PMID 33957083]; EMC1 (BioGRID) [PMID 27342126]; EMC2 (BioGRID) [PMID 27342126].
ATP6V0A1 interacts with EMP3 (BioGRID) [PMID 33961781]; EPHA2 (BioGRID) [PMID 33961781]; ESR2 (BioGRID) [PMID 29509190]; EZH2 (BioGRID) [PMID 36517590]; FAM131B (IntAct/BioGRID) [PMID 28514442]; FHIP2A (IntAct) [PMID 34882091]; FTH1 (BioGRID) [PMID 33961781]; FZD10 (IntAct/BioGRID) [PMID 28514442]; GNAZ (BioGRID) [PMID 26186194]; GOLT1B (IntAct/BioGRID) [PMID 26496610]; GPRC5D (BioGRID) [PMID 33961781]; GTF2E2 (BioGRID) [PMID 33961781]; HK1 (BioGRID) [PMID 31536960]; HLA-DQA1 (BioGRID) [PMID 26186194, 33961781]; HOXB5 (IntAct/BioGRID) [PMID 26186194, 28514442]; HRH1 (IntAct/BioGRID) [PMID 28298427]; HTR3A (IntAct/BioGRID) [PMID 28514442]; KIAA2013 (IntAct/BioGRID) [PMID 28514442, 33961781]; KIF14 (BioGRID) [PMID 31586073]; LAMTOR1 (BioGRID) [PMID 33961781]; LAMTOR2 (BioGRID) [PMID 35271311]; LAMTOR5 (BioGRID) [PMID 33961781]; LDHB (IntAct) [PMID 27622334]; LGALS1 (BioGRID) [PMID 33961781]; LGALS3 (BioGRID) [PMID 33961781].
ATP6V0A1 interacts with LGALS8 (IntAct/BioGRID) [PMID 26186194, 28514442]; LGALS9 (BioGRID) [PMID 31995728]; LMBR1L (BioGRID) [PMID 31073040]; LRRK2 (IntAct) [PMID 31046837]; MAPT (IntAct) [PMID 35063084]; MARCKSL1 (BioGRID) [PMID 22939629, 33961781]; MCAM (IntAct/BioGRID) [PMID 26186194, 28514442]; MEAK7 (IntAct/BioGRID) [PMID 28514442, 33961781]; MGST3 (IntAct/BioGRID) [PMID 28514442]; MMGT1 (BioGRID) [PMID 27342126]; MRPL44 (BioGRID) [PMID 22939629]; MRPL46 (BioGRID) [PMID 22939629]; MRPL50 (BioGRID) [PMID 22939629]; MS4A12 (BioGRID) [PMID 33961781]; MTUS2 (IntAct/BioGRID) [PMID 28514442, 33961781]; MUC1 (IntAct/BioGRID) [PMID 26186194, 28514442, 33961781]; MYADM (BioGRID) [PMID 33961781]; NAPA (IntAct) [PMID 28877994]; NAPG (IntAct) [PMID 28877994]; NONO (BioGRID) [PMID 22939629]; NPC1 (BioGRID) [PMID 33144569]; NTRK1 (BioGRID) [PMID 25921289]; NUFIP1 (BioGRID) [PMID 26186194]; PA2G4 (BioGRID) [PMID 22939629]; PHGDH (IntAct) [PMID 28877994].
ATP6V0A1 interacts with PLEKHA4 (BioGRID) [PMID 31091453]; PLEKHA7 (IntAct) [PMID 28877994]; PLPP4 (BioGRID) [PMID 33961781]; PRKD1 (IntAct/BioGRID) [PMID 31980649]; PRKN (BioGRID) [PMID 35256949]; PTGIR (IntAct/BioGRID) [PMID 28514442]; PTPN1 (IntAct/BioGRID) [PMID 26496610]; PTRH2 (BioGRID) [PMID 22939629]; PUS7 (BioGRID) [PMID 33961781]; RAB5C (IntAct/BioGRID) [PMID 26496610]; RAB7A (IntAct/BioGRID) [PMID 26496610]; RAC2 (BioGRID) [PMID 31871319]; RGS20 (IntAct/BioGRID) [PMID 28514442]; RHOA (BioGRID) [PMID 31871319]; RHOC (BioGRID) [PMID 31871319]; RHOF (BioGRID) [PMID 31871319]; RHOH (BioGRID) [PMID 31871319]; RHOJ (BioGRID) [PMID 31871319]; RHOQ (BioGRID) [PMID 31871319]; RIGI (BioGRID) [PMID 32513696]; RND2 (BioGRID) [PMID 31871319]; RNF128 (BioGRID) [PMID 32614325]; RNF19B (IntAct/BioGRID) [PMID 28514442]; ROCK1 (BioGRID) [PMID 33961781]; RPN1 (IntAct) [PMID 28877994].
ATP6V0A1 interacts with RPRD1B (IntAct) [PMID 28877994]; RPS15 (BioGRID) [PMID 22939629]; RPS18 (BioGRID) [PMID 22939629]; RPSA (IntAct) [PMID 28877994]; RRBP1 (IntAct) [PMID 28877994]; RSPRY1 (IntAct) [PMID 28877994]; SAFB (IntAct) [PMID 28877994]; SBDS (BioGRID) [PMID 33961781]; SCFD1 (BioGRID) [PMID 22939629]; SDC4 (IntAct) [PMID 28877994]; SEC13 (IntAct) [PMID 28877994]; SEC23A (IntAct) [PMID 28877994]; SEC23B (IntAct) [PMID 28877994]; SEC24C (IntAct) [PMID 28877994]; SEH1L (IntAct/BioGRID) [PMID 21988832, 28877994]; SEMA7A (IntAct) [PMID 28877994]; SEPHS1 (IntAct) [PMID 28877994]; SEPTIN2 (IntAct) [PMID 28877994]; SEPTIN7 (IntAct) [PMID 28877994]; SERINC2 (IntAct/BioGRID) [PMID 26186194, 28514442, 33961781]; SERPINH1 (IntAct) [PMID 28877994]; SET (IntAct) [PMID 28877994]; SETD1A (IntAct) [PMID 28877994]; SF1 (IntAct) [PMID 28877994]; SFPQ (IntAct) [PMID 28877994].
ATP6V0A1 interacts with SFT2D1 (BioGRID) [PMID 33961781]; SGF29 (IntAct) [PMID 28877994]; SGTA (IntAct) [PMID 28877994]; SH3GL1 (IntAct) [PMID 28877994]; SH3KBP1 (IntAct) [PMID 28877994]; SHKBP1 (IntAct) [PMID 28877994]; SIPA1L3 (IntAct) [PMID 28877994]; SLBP (IntAct) [PMID 28877994]; SLC14A1 (BioGRID) [PMID 33961781]; SLC25A3 (BioGRID) [PMID 22939629]; SLC26A4 (BioGRID) [PMID 33961781]; SLC2A1 (BioGRID) [PMID 33961781]; SLC30A5 (BioGRID) [PMID 22939629]; SLC34A2 (IntAct/BioGRID) [PMID 28514442, 33961781]; SLC35D3 (IntAct/BioGRID) [PMID 28514442]; SLC35F2 (BioGRID) [PMID 35271311]; SLK (BioGRID) [PMID 33961781]; SMN1 (IntAct) [PMID 28877994]; SMN2 (IntAct) [PMID 28877994]; SMPD3 (IntAct/BioGRID) [PMID 28514442]; SMTN (IntAct) [PMID 28877994]; SNRNP70 (IntAct) [PMID 28877994]; SNW1 (IntAct) [PMID 28877994]; SNX27 (BioGRID) [PMID 34315543]; SNX4 (IntAct/BioGRID) [PMID 21988832].
ATP6V0A1 interacts with SNX9 (IntAct) [PMID 28877994]; SORBS1 (IntAct) [PMID 28877994]; SORBS2 (IntAct) [PMID 28877994]; SPINT1 (IntAct) [PMID 28877994]; SPTAN1 (IntAct) [PMID 28877994]; SPTBN1 (IntAct) [PMID 28877994]; SQSTM1 (IntAct) [PMID 28877994]; SRC (IntAct/BioGRID) [PMID 28877994, 33961781]; SRRM2 (IntAct) [PMID 28877994]; SRRT (IntAct) [PMID 28877994]; SRSF3 (BioGRID) [PMID 22939629]; SSR1 (IntAct) [PMID 28877994]; STAU1 (BioGRID) [PMID 30948266]; STK38 (BioGRID) [PMID 36736316]; STOML2 (IntAct) [PMID 28877994]; STON2 (IntAct) [PMID 28877994]; TCIRG1 (BioGRID) [PMID 33961781]; TCTN3 (IntAct/BioGRID) [PMID 26638075]; TFG (IntAct/BioGRID) [PMID 26496610]; TGOLN2 (BioGRID) [PMID 35696571]; TMEM185A (IntAct/BioGRID) [PMID 26186194, 28514442, 33961781]; TMEM199 (IntAct/BioGRID) [PMID 28514442, 33961781]; TMEM216 (IntAct/BioGRID) [PMID 26638075]; TMEM63A (IntAct/BioGRID) [PMID 28514442, 33961781]; TMEM67 (IntAct/BioGRID) [PMID 26638075].
ATP6V0A1 interacts with TOMM6 (BioGRID) [PMID 31536960]; TP53 (BioGRID) [PMID 32807901]; TRIM67 (BioGRID) [PMID 36215168]; TTC3 (IntAct) [PMID 35914814]; TTC9C (BioGRID) [PMID 33961781]; TTYH1 (BioGRID) [PMID 33961781]; TUBD1 (BioGRID) [PMID 33961781]; UBC (IntAct) [PMID 26496610]; VAMP2 (BioGRID) [PMID 22939629]; VAMP3 (BioGRID) [PMID 35271311]; VAMP7 (BioGRID) [PMID 35271311]; VMA21 (BioGRID) [PMID 33961781]; ZDHHC23 (BioGRID) [PMID 33961781]; ZNF267 (IntAct/BioGRID) [PMID 21988832].
ATP6V0A1 is in a complex with ATP6AP1 (IntAct) [PMID 14681455, 32001091, 33065002]; ATP6AP2 (IntAct) [PMID 14681455, 32001091, 33065002]; ATP6V0B (IntAct) [PMID 14681455, 32001091, 33065002]; ATP6V0C (IntAct) [PMID 14681455, 32001091, 33065002]; ATP6V1A (IntAct) [PMID 14681455, 32001091, 33065002]; ATP6V1D (IntAct) [PMID 14681455, 32001091, 33065002]; ATP6V1F (IntAct) [PMID 14681455, 32001091, 33065002]; ATP6V1H (IntAct) [PMID 14681455, 32001091, 33065002]; RNASEK (IntAct) [PMID 14681455, 32001091, 33065002].